Term: Sturge-Weber syndrome
Species: Homo sapiens
Database: DISEASES (Jensen lab), knowledge channel; confidence from 1 to 5
Description: A vascular disease characterized by intracranial vascular anomaly, leptomeningeal angiomatosis, facial cutaneous vascular malformations, and glaucoma that has material basis in somatic mutation in the GNAQ gene on chromosome 9q21.2.
Identifier: DOID:0111563
Synonyms: angiomatosis oculoorbital-thalamic syndrome; encephalofacial angiomatosis; encephalofacial hemangiomatosis syndrome; encephalotrigeminal angiomatosis; fourth phacomatosis; leptomeningeal angiomatosis
Parent terms: is a hemangioma; is a Neurocutaneous Syndromes; is a Angiomatosis

Genes annotated directly (2):
- GNAQ (G protein subunit alpha q): confidence 5, MedlinePlus
- LIFR (LIF receptor subunit alpha): confidence 5, MedlinePlus
